Compound: ENCORAFENIB
Species: Homo sapiens
Database: DGIdb

Targets (9):
- BRAF (B-Raf proto-oncogene, serine/threonine kinase): inhibitor; CIViC, CancerCommons, ChEMBL, FDA, JAX-CKB, MyCancerGenome, OncoKB, PharmGKB, TALC, TTD
- ARAF (A-Raf proto-oncogene, serine/threonine kinase): inhibitor; MyCancerGenome
- KRAS (KRas proto-oncogene, GTPase): CIViC, PharmGKB
- NRAS (NRAS proto-oncogene, GTPase): JAX-CKB, PharmGKB
- PTEN (phosphatase and tensin homolog): JAX-CKB
- HRAS (HRas proto-oncogene, GTPase): PharmGKB
- MAP2K1 (mitogen-activated protein kinase kinase 1): JAX-CKB
- RAF1 (Raf-1 proto-oncogene, serine/threonine kinase): inhibitor; MyCancerGenome
- TP53 (tumor protein p53): JAX-CKB
